Disease: pancreatic ductal carcinoma
Species: Rattus norvegicus
Database: Rat Genome Database disease ontology annotations
Description: A pancreatic carcinoma located in the pancreatic duct.
Identifier: DOID:3587
Synonyms: ductal carcinoma of the pancreas; duct cell carcinoma of the pancreas; malignant neoplasm of duct of Wirsung; Pancreas Duct-Cell Carcinoma; Pancreas Duct-Cell Carcinomas; pancreatic ductal carcinomas
Parent terms: is a pancreatic carcinoma; is a Ductal Carcinoma
Child terms with annotated genes: pancreatic ductal adenocarcinoma (35)
Evidence codes: ISO sequence orthology

Genes annotated directly (105):
- Ace (angiotensin I converting enzyme): ISO PMID:17481528
- Ace2 (angiotensin converting enzyme 2): ISO PMID:19212105
- Adam8 (ADAM metallopeptidase domain 8): disease progression, ISO PMID:17979891
- Adam9 (ADAM metallopeptidase domain 9): disease progression, ISO PMID:14997207
- Agr2 (anterior gradient 2, protein disulphide isomerase family member): ISO PMID:19609859
- Agtr1a (angiotensin II receptor, type 1a): ISO from CTD PMID:17481528
- Alb (albumin): disease progression, ISO PMID:19011933
- Anxa2 (annexin A2): ISO PMID:16450333 | disease progression, ISO PMID:19260470
- Anxa5 (annexin A5): ISO PMID:19488907
- Anxa8 (annexin A8): ISO PMID:18223320
- Apoc1 (apolipoprotein C1): ISO PMID:15876873
- Arg2 (arginase 2): ISO from CTD PMID:23424623
- Bmi1 (BMI1 proto-oncogene, polycomb ring finger): ISO PMID:19585519
- C1h19orf33 (similar to human chromosome 19 open reading frame 33): ISO from CTD PMID:35142956
- Calr (calreticulin): ISO PMID:15289361
- Cbx7 (chromobox 7): disease progression, ISO PMID:20185297
- Cckar (cholecystokinin A receptor): ISO PMID:12851875; ISO PMID:9239407
- Cckbr (cholecystokinin B receptor): ISO PMID:12851875
- Ccnd1 (cyclin D1): severity, ISO PMID:17420962
- Cd40 (CD40 molecule): ISO PMID:20976171; ISO PMID:21436454 | treatment, ISO PMID:23983255
- Cdk6 (cyclin-dependent kinase 6): treatment, ISO PMID:24389175
- Cdkn1a (cyclin-dependent kinase inhibitor 1A): disease progression, ISO PMID:17671118
- Cdkn2a (cyclin-dependent kinase inhibitor 2A): ISO from CTD PMID:24986516
- Cldn4 (claudin 4): ISO PMID:15693851
- Cxcl11 (C-X-C motif chemokine ligand 11): ISO from CTD PMID:24979617
- Dnmt1 (DNA methyltransferase 1): ISO from CTD PMID:29844410 | disease progression, ISO PMID:19424621
- Dnmt3b (DNA methyltransferase 3 beta): disease progression, ISO PMID:22919364
- Dtx1 (deltex E3 ubiquitin ligase 1): ISO from CTD PMID:19208345
- Dtx4 (deltex E3 ubiquitin ligase 4): ISO from CTD PMID:19208345
- Egf (epidermal growth factor): disease progression, ISO PMID:18505086
- Faslg (Fas ligand): ISO PMID:10547193; ISO PMID:15375495
- Fgf2 (fibroblast growth factor 2): ISO PMID:18704599 | disease progression, ISO PMID:12717266
- Fscn1 (fascin actin-bundling protein 1): disease progression, ISO PMID:12109856
- Gpnmb (glycoprotein nmb): ISO from CTD PMID:24979617
- Gstp1 (glutathione S-transferase pi 1): ISO PMID:12488200; ISO PMID:16537562 | resistance, ISO PMID:17265526
- Hdac1 (histone deacetylase 1): disease progression, ISO PMID:19424621
- Heatr1 (HEAT repeat containing 1): treatment, ISO PMID:26676747
- Hes1 (hes family bHLH transcription factor 1): ISO from CTD PMID:19208345
- Hey1 (hes-related family bHLH transcription factor with YRPW motif 1): ISO from CTD PMID:19208345
- Hey2 (hes-related family bHLH transcription factor with YRPW motif 2): ISO from CTD PMID:19208345
- Hspa1a (heat shock protein family A (Hsp70) member 1A): ISO from CTD PMID:17234771
- Hspa1b (heat shock protein family A (Hsp70) member 1B): ISO from CTD PMID:17234771
- Igf1 (insulin-like growth factor 1): ISO PMID:20098680
- Igf1r (insulin-like growth factor 1 receptor): ISO PMID:14506643; ISO PMID:14627343
- Il4 (interleukin 4): ISO PMID:17942922
- Il4r (interleukin 4 receptor): ISO PMID:17942922
- Ins2 (insulin 2): ISO PMID:19571666
- Jag1 (jagged canonical Notch ligand 1): ISO from CTD PMID:19208345
- Jag2 (jagged canonical Notch ligand 2): ISO from CTD PMID:19208345
- Kdm2b (lysine demethylase 2B): severity, ISO PMID:23321669
- Kitlg (KIT ligand): ISO from CTD PMID:24979617
- Kras (KRAS proto-oncogene, GTPase): ISO from CTD PMID:25347530
- Krt7 (keratin 7): disease progression, ISO PMID:19260470
- L1cam (L1 cell adhesion molecule): severity, ISO PMID:20162456
- Map3k7 (mitogen activated protein kinase kinase kinase 7): ISO from CTD PMID:34686948
- Mapk3 (mitogen activated protein kinase 3): treatment, ISO PMID:20179210
- Mcm7 (minichromosome maintenance complex component 7): ISO PMID:15548371
- Mdm2 (MDM2 proto-oncogene): onset, ISO PMID:19752772 | severity, ISO PMID:15810085
- Men1 (menin 1): ISO PMID:19170121
- Met (MET proto-oncogene, receptor tyrosine kinase): ISO PMID:7866999
- Mgmt (O-6-methylguanine-DNA methyltransferase): ISO PMID:9393761 | susceptibility, ISO PMID:16844323
- Mir142 (microRNA 142): ISO from CTD PMID:29844410
- Mir873 (microRNA 873): ISO from CTD PMID:30654191
- Mmp2 (matrix metallopeptidase 2): severity, ISO PMID:17377415
- Mmp9 (matrix metallopeptidase 9): ISO PMID:18706098; ISO PMID:20332475
- Msln (mesothelin): ISO PMID:12874021; ISO from CTD PMID:14576474 | disease progression, ISO PMID:19818733
- Muc1 (mucin 1, cell surface associated): ISO PMID:14681945 | disease progression, ISO PMID:18713982; ISO PMID:19109152
- Muc17 (mucin 17, cell surface associated): disease progression, ISO PMID:12657964
- Muc3a (mucin 3A, cell surface associated): disease progression, ISO PMID:12657964
- Muc4 (mucin 4, cell surface associated): ISO PMID:12657964 | disease progression, ISO PMID:16049287
- Muc5ac (mucin 5AC, oligomeric mucus/gel-forming): ISO PMID:7657125 | disease progression, ISO PMID:10227724
- Muc5b (mucin 5B, oligomeric mucus/gel-forming): ISO PMID:7657125
- Ndrg1 (N-myc downstream regulated 1): ISO from CTD PMID:16778198
- Nfe2l2 (NFE2 like bZIP transcription factor 2): ISO from CTD PMID:21489257
- Nme1 (NME/NM23 nucleoside diphosphate kinase 1): ISO PMID:17492507
- Nos2 (nitric oxide synthase 2): ISO PMID:12660813
- Notch1 (notch receptor 1): ISO PMID:19028876; ISO from CTD PMID:19208345; ISO PMID:20484026
- Notch3 (notch receptor 3): ISO from CTD PMID:19208345
- Notch4 (notch receptor 4): ISO from CTD PMID:19208345
- Ntrk3 (neurotrophic receptor tyrosine kinase 3): ISO PMID:10209957 | disease progression, ISO PMID:11295066
- Osm (oncostatin M): ISO from CTD PMID:24979617
- Palld (palladin, cytoskeletal associated protein): ISO PMID:17404500
- Pax6 (paired box 6): ISO PMID:17849422
- Pms1 (PMS1 homolog 1, mismatch repair system component): ISO PMID:15856462
- Pparg (peroxisome proliferator-activated receptor gamma): disease progression, ISO PMID:19396032
- Ptgs2 (prostaglandin-endoperoxide synthase 2): ISO PMID:18670639
- Rela (RELA proto-oncogene, NF-kB subunit): ISO from CTD PMID:34686948
- Rnf2 (ring finger protein 2): ISO PMID:19585519
- Rxra (retinoid X receptor alpha): severity, ISO PMID:19396032
- Serpina1 (serpin family A member 1): ISO PMID:12488200
- Slc2a2 (solute carrier family 2 member 2): ISO PMID:19252908
- Smad4 (SMAD family member 4): disease progression, ISO PMID:15173084
- Smo (smoothened, frizzled class receptor): ISO PMID:16826192
- Stk11 (serine/threonine kinase 11): ISO from CTD PMID:26887594
- Tgfb1 (transforming growth factor, beta 1): disease progression, ISO PMID:16101174
- Tgfbr2 (transforming growth factor, beta receptor 2): ISO PMID:17114585 | disease progression, ISO PMID:10547197
- Thbs1 (thrombospondin 1): ISO PMID:19065635 | disease progression, ISO PMID:12429967
- Tmprss3 (transmembrane serine protease 3): ISO PMID:14695172
- Tp53 (tumor protein p53): ISO from CTD PMID:29844410
- Tsc2 (TSC complex subunit 2): severity, ISO PMID:16213898
- Tymp (thymidine phosphorylase): disease progression, ISO PMID:19760965
- Vegfa (vascular endothelial growth factor A): ISO from CTD PMID:17481528
- Vhl (von Hippel-Lindau tumor suppressor): ISO PMID:19065635
- Yeats2 (YEATS domain containing 2): ISO from CTD PMID:34686948
- Zzz3 (zinc finger, ZZ-type containing 3): ISO from CTD PMID:34686948

Further genes annotated to more specific terms (30):
Akr7a2, Apc, Brca1, Cd59b, Cdk4, E2f1, Foxm1, Fubp1, Glipr2, Got1, Hspa8, Ikbkb, Mapk8, Mir155, Mir494, Pgf, Pik3cg, Pik3r2, Pld1, Ptprb, Ptprm, Rac1, Rala, S100a8, Smad2,
Tgfb2, Tgfb3, Tgfbr1, Vegfd, Vnn1
